# Subcutaneous Fat

Organism: Homo sapiens
Source: Enrichr library PhenGenI Association 2021
Set type: genes mapped to variants associated with a trait
Resource: https://www.ncbi.nlm.nih.gov/gap/phegeni

Genes (107):
HMGB1P29, ATXN1, KRT18P21, RPS6P4, RNF217-AS1, LINC01029, PIK3C2B, RPL23AP22, SNRPD2, RPL35P9, NSG2, ADAM28, RPL7L1P4, KLF7, FLT1, SBDSP1, OTOL1, HTR2A-AS1, TOMM22P6, BDKRB2, TRE-CTC4-1, THAP12P2, CPO, ZFP64, TLR4,
HNRNPRP1, ZNF385B, FAM174B, PPM1L, TANK, STARD3NL, ZPBP2, NEIL3, SALL3, ADIPOR1P1, RNU7-6P, CCDC122, LHPP, LINC00460, DNAJC1, RPL36P19, MIR548AD, QPCTL, RBFOX1, RNU1-18P, RAD51AP2, PIGL, RNY4P19, VGLL3, FOXP1,
STC1, TECRP2, NAV3, RHBG, MGAT5, SMAD6, RPL21P71, METAP1D, NKAIN2, PSMC1P10, KRT8P21, EPDR1, LINC00930, EBLN1, ITPKB, CDH18, DNAJA1P1, RPL21P50, ACTBP8, ZNF608, RNU7-34P, SATB2, SPDYE7P, HMGB3P18, ATP8A2,
PGAM4P2, MIR9-1HG, GSDMB, UBBP1, ANKS1B, CTAGE16P, ITPKB-IT1, C14orf132, E2F7, GAPDHP71, SLC25A5P2, PLSCR5, SP110, PLCL1, RORA, RNA5SP30, RAB5CP2, RNGTT, ARL14, NR3C2, STXBP6, THSD7B, GNG5P5, PMS1, KCNH5,
EEF1A1P14, MIR4785, TPT1P9, RPL31P12, PCBP2P3, PTPRD, FTO
